Organism: Homo sapiens
Source: Harmonizome dataset KEA Substrates of Kinases
Set type: kinase
Association: substrate-kinase associations from low-throughput or high-throughput phosphoproteomics data
Measurement: association by data aggregation

Genes (3):
CILK1, MAPK8, RAF1

Gene set: PPP5C
protein phosphatase 5, catalytic subunit. This gene encodes a serine/threonine phosphatase which is a member of the protein phosphatase catalytic subunit family. Proteins in this family participate in pathways regulated by reversible phosphorylation at serine and threonine residues; many of these pathways are involved in the regulation of cell growth and differentiation. The product of this gene has been shown to participate in signaling pathways in response to hormones or cellular stress, and elevated levels of this protein may be associated with breast cancer development. Alternative splicing results in multiple transcript variants. [provided by RefSeq, Feb 2011] (NCBI Entrez Gene Database, 5536)
Link: http://www.ncbi.nlm.nih.gov/gene/5536
